Organism: Homo sapiens
Source: Harmonizome dataset GAD Gene-Disease Associations
Set type: disease
Association: gene-disease associations curated from genetic association studies
Measurement: genetic association by data aggregation from genome-wide association and other genetic association studies

Genes (7):
- AKT1 (AKT serine/threonine kinase 1)
- BRAF (B-Raf proto-oncogene, serine/threonine kinase)
- HRAS (HRas proto-oncogene, GTPase)
- KRAS (KRas proto-oncogene, GTPase)
- NRAS (NRAS proto-oncogene, GTPase)
- PIK3CA (phosphatidylinositol-4,5-bisphosphate 3-kinase catalytic subunit alpha)
- RET (ret proto-oncogene)

Gene list: carcinoma, papillary, follicular; neoplasm metastasis; thyroid neoplasms
disease cluster belonging to disease group cancer (Genetic Association Database)
